GO term: regulation of cell projection assembly
Species: Pseudomonas aeruginosa PAO1
Database: Gene Ontology annotations
Description: Any process that modulates the rate, frequency, or extent of cell projection assembly.
Identifier: GO:0060491
Parent terms: is a regulation of cell projection organization; is a regulation of cellular component biogenesis
Regulates: regulates cell projection assembly
Child terms with annotated genes: regulation of plasma membrane bounded cell projection assembly (1)
Aspect: biological process
Evidence codes: IMP mutant phenotype

Genes annotated directly (2):
- pilS (two-component sensor PilS): involved in, IMP PMID:19857645
- pilR (two-component response regulator PilR): involved in, IMP PMID:19857645

Further genes annotated to more specific terms (1):
glmR
